Relations of Homo sapiens TSPEAR-AS2 in curated interaction databases, through Pathway Commons

TSPEAR-AS2 interacts with DDX39A (BioGRID) [PMID 32393512].